# PMC7000332-main.nxml--AKT1 AKT1

Organism: Homo sapiens
Source: Enrichr library Rummagene kinases
Set type: gene sets mined from supplementary tables of open-access papers
Resource: https://rummagene.com/

Genes (31):
- ARID1A (AT-rich interaction domain 1A)
- AXL (AXL receptor tyrosine kinase)
- BRCA2 (BRCA2 DNA repair associated)
- CCND3 (cyclin D3)
- CDK5RAP1 (CDK5RAP1 mitochondrial tRNA methylthiotransferase)
- CIC (capicua transcriptional repressor)
- CUL2 (cullin 2)
- EP300 (EP300 lysine acetyltransferase)
- ERCC2 (ERCC excision repair 2, TFIIH core complex helicase subunit)
- FGF14 (fibroblast growth factor 14)
- FLCN (folliculin)
- GLI2 (GLI family zinc finger 2)
- GSK3B (glycogen synthase kinase 3 beta)
- INHBA (inhibin subunit beta A)
- KDM5A (lysine demethylase 5A)
- MAP2K1 (mitogen-activated protein kinase kinase 1)
- MED12 (mediator complex subunit 12)
- MTOR (mechanistic target of rapamycin kinase)
- NFKBIA (NFKB inhibitor alpha)
- NTRK3 (neurotrophic receptor tyrosine kinase 3)
- PDK1 (pyruvate dehydrogenase kinase 1)
- PPP2R1A (protein phosphatase 2 scaffold subunit Aalpha)
- PTEN (phosphatase and tensin homolog)
- RET (ret proto-oncogene)
- SETD2 (SET domain containing 2, histone lysine methyltransferase)
- SMAD5 (SMAD family member 5)
- STAG2 (STAG2 cohesin complex component)
- TENT5C (terminal nucleotidyltransferase 5C)
- THRB (thyroid hormone receptor beta)
- UIMC1 (ubiquitin interaction motif containing 1)
- XRCC5 (X-ray repair cross complementing 5)

Study: PMC7000332
